FNDC4
Homo sapiens, miEAA, NPInter mature

microRNAs (5):
- hsa-miR-454-3p
- hsa-miR-635
- hsa-miR-491-3p
- hsa-miR-199b-3p
- hsa-miR-2355-5p
